Set: Penile Hypospadias
Species: Homo sapiens
Database: Harmonizome dataset DisGeNET Gene-Disease Associations
Description: Location of the urethral opening on the inferior aspect of the penis. (Human Phenotype Ontology, HP_0003244)
Link: https://www.disgenet.org/browser/0/1/0/C1691215
Set type: disease
Association: gene-disease associations curated from genetic association studies
Measurement: genetic association by data aggregation from genome-wide association and other genetic association studies

Genes (122):
AFP, AGRP, AHR, AKR1C3, AKT1, AMH, AR, ARNT2, ARSD, ARTN, ATF3, BMP7, BNC2, CD207, CD44, CHD7, CHPT1, CYP11A1, CYP17A1, CYP19A1, CYP1A1, CYP1B1, CYP27B1, CYP2B6, DGKK,
DHDDS, DHRS11, DKK1, DOCK11, DYRK1A, EDIL3, EIF2AK3, ELN, EMX2, EPG5, ESR1, ESR2, EXOC6B, EYA1, FGF10, FGF8, FGFR2, FKBP4, FLAD1, FOS, FOSB, GABPA, GSTM1, GSTT1, HAAO,
HOXA13, HOXB6, HOXD13, HSD17B13, HSD17B3, HSD17B7, HSD3B2, HUWE1, INSL3, IRF6, IRX6, JUN, JUNB, JUND, KLF6, LAMA5, LHCGR, MAFB, MAMLD1, MAP3K1, MAPK8, MAPK9, MID1, MMP11, MTHFR,
MTM1, MYBPH, MYH11, MYRF, NFE2L2, NHS, NIPBL, NR5A1, PALB2, PDGFRA, PHF6, PIK3CA, PIK3CB, PIK3CD, PIK3CG, PIP, PLA2G15, PROK2, PTK2B, PUF60, RLIM, RNF128, SCARB1, SETBP1, SF1,
SHH, SOD1, SOX9, SRCAP, SRD5A1, SRD5A2, SRY, STARD3, STAT3, STS, TFAP2A, TGFB1, TGFBR1, TGFBR2, TMEM258, TMEM70, TPPP, UROD, WT1, WTIP, ZEB2, ZFY
